Organism: Homo sapiens
Source: miEAA, miRTarBase mature

microRNAs (1):
hsa-miR-335-5p

microRNA set: MIR769
